PMC6599195 F3
Homo sapiens, Enrichr library PFOCR Pathways 2023

Study: PMC6599195
Set type: genes read from a pathway figure of a published paper
Resource: https://pfocr.wikipathways.org/

Genes (9):
CD14 GC IRAK4 MYD88 SNAP23 TIRAP TLR4 TRAF6 VASP
